Organism: Rattus norvegicus
Source: Reactome, Enrichment Map gene sets
Note: members projected from human orthologs

Genes (23):
Fgf20, Fgf4, Fgf5, Fgf17, Fgf2, Fgf1, Fgf16, Pik3ca, Fgf7, Fgf3, Fgf8, Fgf9, Pik3r1, Grb2, Fgf6, Fgfr2, Ptpn11, Gab1, Frs2, Fgf10, Fgf23, Fgf18, Fgf22

Pathway: PI-3K cascade:FGFR2
Identifier: 10184815
